# RP11-179B15.5

Organism: Homo sapiens
Source: miEAA, NPInter precursor

microRNAs (2):
- hsa-mir-107
- hsa-mir-6838
